Organism: Gallus gallus
Source: Gene Ontology annotations
Aspect: biological process
Evidence codes: IEA electronic annotation

Genes annotated directly (3):
- ADCY1 (adenylate cyclase 1): involved in, IEA
- VPS54 (VPS54 subunit of GARP complex): involved in, IEA
- NR3C1 (nuclear receptor subfamily 3 group C member 1): involved in, IEA

Further genes annotated to more specific terms (7):
APP, C1QA, CLU, CNTF, INFG, JAK2, PSEN1

GO term: neuroinflammatory response
The immediate defensive reaction by neural vertebrate tissue to infection or injury caused by chemical or physical agents.
Identifier: GO:0150076
Synonyms: nerve tissue inflammatory response; nervous tissue inflammatory response; neural tissue inflammatory response
Parent terms: is a inflammatory response
Child terms with annotated genes: glial cell activation (7)
